Regulator (lncRNA or gene): CRYBG3 (crystallin beta-gamma domain containing 3)
Species: Homo sapiens
Database: LncTarD

Positively regulated targets (3):
- EEF1A1 (eukaryotic translation elongation factor 1 alpha 1): Lung cancer, interact with protein, cell migration(+);cell metastasis(+); PMID 33809929
- MDM2 (MDM2 proto-oncogene): Lung cancer, cell migration(+);cell metastasis(+); PMID 33809929
- MTBP (MDM2 binding protein): Lung cancer, cell migration(+);cell metastasis(+); PMID 33809929

Negatively regulated targets (1):
- ACTN4 (actinin alpha 4): Lung cancer, cell migration(+);cell metastasis(+); PMID 33809929
